Organism: Candida albicans SC5314
Source: Gene Ontology annotations
Aspect: biological process
Evidence codes: IBA biological aspect of ancestor

Genes annotated directly (1):
- CAALFM_C303690WA (uncharacterized protein): involved in, IBA

GO term: basic amino acid transmembrane export from vacuole
The directed movement of basic amino acids out of the vacuole, across the vacuolar membrane.
Identifier: GO:0034488
Parent terms: is a amino acid transmembrane export from vacuole; is a vacuolar amino acid transmembrane transport; is a basic amino acid transmembrane transport
